microRNA set: Nfia
Species: Mus musculus
Database: miEAA, miRTarBase mature

microRNAs (19):
mmu-miR-1199-5p mmu-miR-130a-3p mmu-miR-130b-3p mmu-miR-149-5p mmu-miR-17-5p mmu-miR-181a-5p mmu-miR-186-5p mmu-miR-19b-3p mmu-miR-24-3p mmu-miR-301a-3p mmu-miR-301b-3p mmu-miR-3061-5p mmu-miR-3098-5p mmu-miR-3100-5p mmu-miR-340-5p mmu-miR-3968 mmu-miR-450b-3p mmu-miR-5107-5p mmu-miR-721
